# GO0030030 cell projection organization

Organism: Homo sapiens
Source: miEAA, miRWalk GO mature

microRNAs (31):
- hsa-miR-451a
- hsa-miR-92a-3p
- hsa-miR-128-3p
- hsa-miR-186-5p
- hsa-miR-125b-5p
- hsa-miR-26b-5p
- hsa-miR-125a-5p
- hsa-miR-302d-3p
- hsa-miR-302a-3p
- hsa-miR-615-3p
- hsa-miR-335-5p
- hsa-miR-21-5p
- hsa-miR-155-5p
- hsa-miR-340-5p
- hsa-miR-193b-3p
- hsa-miR-183-5p
- hsa-miR-143-3p
- hsa-miR-32-5p
- hsa-miR-16-5p
- hsa-miR-149-3p
- hsa-miR-484
- hsa-miR-1-3p
- hsa-miR-320a-3p
- hsa-miR-302c-3p
- hsa-miR-193a-3p
- hsa-miR-126-3p
- hsa-let-7b-5p
- hsa-miR-106b-5p
- hsa-miR-124-3p
- hsa-miR-302b-3p
- hsa-miR-185-5p
